sn-glycerol 3-phosphatase activity
Drosophila melanogaster, Gene Ontology annotations

Catalysis of the reaction: H2O + sn-glycerol 3-phosphate = glycerol + phosphate.

Identifier: GO:0043136
Parent terms: is a phosphatase activity
Aspect: molecular function
Evidence codes: ISS sequence or structural similarity

Genes annotated directly (1):
- CG5567 (uncharacterized protein): enables, ISS
